Organism: Homo sapiens
Source: miEAA, GO Annotations indirect mature

microRNAs (68):
hsa-miR-1185-1-3p hsa-miR-190a-3p hsa-miR-409-3p hsa-let-7f-2-3p hsa-miR-182-5p hsa-miR-942-5p hsa-let-7b-3p hsa-miR-346 hsa-miR-5011-5p hsa-miR-26b-5p hsa-miR-4789-5p hsa-miR-27a-3p hsa-miR-8485 hsa-miR-92a-3p hsa-miR-6787-3p hsa-miR-1246 hsa-miR-5692c hsa-miR-369-3p hsa-miR-129-1-3p hsa-let-7a-3p hsa-miR-29a-3p hsa-miR-1297 hsa-miR-1910-5p hsa-miR-3065-3p hsa-let-7f-1-3p
hsa-miR-744-5p hsa-miR-96-5p hsa-miR-199a-5p hsa-miR-1185-2-3p hsa-miR-16-5p hsa-miR-4643 hsa-miR-513c-3p hsa-miR-8064 hsa-miR-377-3p hsa-miR-425-5p hsa-miR-99b-3p hsa-miR-1277-5p hsa-miR-9-5p hsa-miR-33a-3p hsa-miR-15b-5p hsa-miR-195-5p hsa-miR-548c-3p hsa-miR-383-3p hsa-miR-155-5p hsa-miR-5697 hsa-miR-4465 hsa-miR-26a-5p hsa-miR-616-5p hsa-miR-3606-3p hsa-miR-374a-5p
hsa-miR-5692b hsa-miR-409-5p hsa-miR-513a-3p hsa-miR-501-5p hsa-miR-6083 hsa-miR-15a-5p hsa-miR-769-5p hsa-miR-29b-3p hsa-miR-29a-5p hsa-miR-877-3p hsa-miR-183-5p hsa-miR-224-5p hsa-miR-26a-1-3p hsa-miR-203a-3p hsa-miR-98-3p hsa-miR-410-3p hsa-miR-5683 hsa-miR-374b-5p

microRNA set: negative regulation of canonical Wnt signaling pathway involved in osteoblast differentiation (GO:1905240)
